Organism: Homo sapiens
Source: Enrichr library PFOCR Pathways 2023
Set type: genes read from a pathway figure of a published paper
Resource: https://pfocr.wikipathways.org/

Genes (18):
- CXCL2 (C-X-C motif chemokine ligand 2)
- CXCL1 (C-X-C motif chemokine ligand 1)
- CXCL5 (C-X-C motif chemokine ligand 5)
- IL6 (interleukin 6)
- IL20 (interleukin 20)
- IL21 (interleukin 21)
- STAT3 (signal transducer and activator of transcription 3)
- CXCL6 (C-X-C motif chemokine ligand 6)
- IL22 (interleukin 22)
- MMP3 (matrix metallopeptidase 3)
- CXCL8 (C-X-C motif chemokine ligand 8)
- IFNE (interferon epsilon)
- CD4 (CD4 molecule)
- CXCL3 (C-X-C motif chemokine ligand 3)
- IL10 (interleukin 10)
- IL22B
- CCL20 (C-C motif chemokine ligand 20)
- PDC (phosducin)

Gene set: PMC4389010 F1
Study: PMC4389010
